Organism: Mus musculus
Source: miEAA, GO Annotations indirect mature

microRNAs (1):
mmu-miR-17-5p

microRNA set: positive regulation of cholesterol import (GO:1904109)
